MP_ABNORMAL_MITOCHONDRIAL_SHAPE
Mus musculus, MSigDB 2026.2.Mm, Mammalian Phenotype Ontology

any anomaly in the characteristic surface outline or contour of a mitochondria

Exact source: MP:0011633

Members (23):
- Chchd2 (coiled-coil-helix-coiled-coil-helix domain containing 2)
- Opa1 (OPA1, mitochondrial dynamin like GTPase)
- Dnm2 (dynamin 2)
- Pgam5 (phosphoglycerate mutase family member 5)
- Cisd2 (CDGSH iron sulfur domain 2)
- Mss51 (MSS51 mitochondrial translational activator)
- Col6a3 (collagen, type VI, alpha 3)
- Vps35 (VPS35 retromer complex component)
- Tmem70 (transmembrane protein 70)
- Ryr1 (ryanodine receptor 1, skeletal muscle)
- Npc1 (NPC intracellular cholesterol transporter 1)
- Ndufa13 (NADH:ubiquinone oxidoreductase subunit A13)
- Dguok (deoxyguanosine kinase)
- Lrrk2 (leucine-rich repeat kinase 2)
- Mtfmt (mitochondrial methionyl-tRNA formyltransferase)
- Mrs2 (MRS2 magnesium transporter)
- Stmn2 (stathmin-like 2)
- Vdac3 (voltage-dependent anion channel 3)
- Tbc1d21 (TBC1 domain family, member 21)
- Slc8a1 (solute carrier family 8 (sodium/calcium exchanger), member 1)
- Tlr2 (toll-like receptor 2)
- Adgrg6 (adhesion G protein-coupled receptor G6)
- Them5 (thioesterase superfamily member 5)
